# syntaxin-1 binding

Organism: Sus scrofa
Source: Gene Ontology annotations
Aspect: molecular function
Evidence codes: IBA biological aspect of ancestor

Binding to a syntaxin-1 SNAP receptor.

Genes annotated directly: enables, IBA (7):
UNC13A, STXBP2, STXBP3, VAMP2, STXBP1, SNAP25, UNC13C

Identifier: GO:0017075
Parent terms: is a syntaxin binding
